Curated Gene Ontology annotations of one organism
Evidence codes: ISS sequence or structural similarity

NADH dehydrogenase (ubiquinone) activity (molecular function, GO:0008137)
- MT-ND2 (NADH-ubiquinone oxidoreductase chain 2): enables, ISS

mitochondrial inner membrane (cellular component, GO:0005743)
- MT-ND2: located in, ISS

mitochondrial electron transport, NADH to ubiquinone (biological process, GO:0006120)
- MT-ND2: involved in, ISS

mitochondrial respiratory chain complex I assembly (biological process, GO:0032981)
- MT-ND2: involved in, ISS

Organism: Nyctophilus arnhemensis
